Relations of Homo sapiens CHRM1 in curated interaction databases, through Pathway Commons

CHRM1 interacts with ARRB1 (IntAct) [PMID 24069330]; ARRB2 (IntAct) [PMID 24069330]; CDC14A (BioGRID) [PMID 22117071]; GNAI2 (HPRD) [PMID 8190105]; GPRASP1 (BIND/IntAct/BioGRID/HPRD) [PMID 15086532, 15452121]; GPRASP2 (BIND/IntAct/BioGRID/HPRD) [PMID 15086532]; RGS7 (BioGRID) [PMID 19182865].